Gene set: SNU503
Species: Homo sapiens
Database: Harmonizome dataset CCLE Cell Line Gene Mutation Profiles
Description: cell line derived from large_intestine (Cancer Cell Line Encyclopedia)
Set type: cell line
Association: gene-cell line associations by mutation of gene in cell line
Measurement: gene mutation by hybrid capture sequencing

Genes (97):
- ADAM28 (ADAM metallopeptidase domain 28)
- ADGRG4 (adhesion G protein-coupled receptor G4)
- ALK (ALK receptor tyrosine kinase)
- ALPK1 (alpha kinase 1)
- ALPK2 (alpha kinase 2)
- APC (APC regulator of Wnt signaling pathway)
- ATP10A (ATPase phospholipid transporting 10A (putative))
- AURKC (aurora kinase C)
- BRD2 (bromodomain containing 2)
- CACNB2 (calcium voltage-gated channel auxiliary subunit beta 2)
- CDK11B (cyclin dependent kinase 11B)
- CDK14 (cyclin dependent kinase 14)
- CEP43 (centrosomal protein 43)
- CHRNA5 (cholinergic receptor nicotinic alpha 5 subunit)
- CHRNB4 (cholinergic receptor nicotinic beta 4 subunit)
- CHUK (component of inhibitor of nuclear factor kappa B kinase complex)
- CLTCL1 (clathrin heavy chain like 1)
- COQ8A (coenzyme Q8A)
- CREB3L2 (cAMP responsive element binding protein 3 like 2)
- CSMD3 (CUB and Sushi multiple domains 3)
- CTNNA2 (catenin alpha 2)
- CUBN (cubilin)
- CYLD (CYLD lysine 63 deubiquitinase)
- DHFR (dihydrofolate reductase)
- DST (dystonin)
- EIF3H (eukaryotic translation initiation factor 3 subunit H)
- EIF4B (eukaryotic translation initiation factor 4B)
- EP300 (EP300 lysine acetyltransferase)
- EPHA6 (EPH receptor A6)
- ERCC3 (ERCC excision repair 3, TFIIH core complex helicase subunit)
- ETV1 (ETS variant transcription factor 1)
- FGFR2 (fibroblast growth factor receptor 2)
- FLI1 (Fli-1 proto-oncogene, ETS transcription factor)
- FMN2 (formin 2)
- FN1 (fibronectin 1)
- FSCB (fibrous sheath CABYR binding protein)
- GLI3 (GLI family zinc finger 3)
- GPR87 (G protein-coupled receptor 87)
- GRAMD1B (GRAM domain containing 1B)
- GRIA3 (glutamate ionotropic receptor AMPA type subunit 3)
- GRIN2B (glutamate ionotropic receptor NMDA type subunit 2B)
- GUCY2C (guanylate cyclase 2C)
- HOXD10 (homeobox D10)
- ILK (integrin linked kinase)
- ITPR2 (inositol 1,4,5-trisphosphate receptor type 2)
- KDM5A (lysine demethylase 5A)
- KMT2C (lysine methyltransferase 2C)
- KNL1 (kinetochore scaffold 1)
- LATS2 (large tumor suppressor kinase 2)
- MAF (MAF bZIP transcription factor)
- MAML3 (mastermind like transcriptional coactivator 3)
- MAP2K1 (mitogen-activated protein kinase kinase 1)
- MAP3K1 (mitogen-activated protein kinase kinase kinase 1)
- MAP3K19 (mitogen-activated protein kinase kinase kinase 19)
- MECOM (MDS1 and EVI1 complex locus)
- MLLT3 (MLLT3 super elongation complex subunit)
- MRE11 (MRE11 double strand break repair nuclease)
- MSH6 (mutS homolog 6)
- MYLK (myosin light chain kinase)
- NAV3 (neuron navigator 3)
- NCAM1 (neural cell adhesion molecule 1)
- NEK3 (NIMA related kinase 3)
- NR1H2 (nuclear receptor subfamily 1 group H member 2)
- NUMA1 (nuclear mitotic apparatus protein 1)
- NUP98 (nucleoporin 98 and 96 precursor)
- OR2L13 (olfactory receptor family 2 subfamily L member 13)
- P2RX7 (purinergic receptor P2X 7)
- PAX3 (paired box 3)
- PCDH15 (protocadherin related 15)
- PCM1 (pericentriolar material 1)
- PDGFRA (platelet derived growth factor receptor alpha)
- PDGFRB (platelet derived growth factor receptor beta)
- PDZRN4 (PDZ domain containing ring finger 4)
- PGR (progesterone receptor)
- PINK1 (PTEN induced kinase 1)
- POMK (protein O-mannose kinase)
- PRKD2 (protein kinase D2)
- RBPJ (recombination signal binding protein for immunoglobulin kappa J region)
- RECQL4 (RecQ like helicase 4)
- REL (REL proto-oncogene, NF-kB subunit)
- ROBO1 (roundabout guidance receptor 1)
- ROS1 (ROS proto-oncogene 1, receptor tyrosine kinase)
- SACS (sacsin molecular chaperone)
- STAT1 (signal transducer and activator of transcription 1)
- STK31 (serine/threonine kinase 31)
- TAOK3 (TAO kinase 3)
- TEC (tec protein tyrosine kinase)
- TNK2 (tyrosine kinase non receptor 2)
- TNN (tenascin N)
- TP53 (tumor protein p53)
- TP63 (tumor protein p63)
- TRIM33 (tripartite motif containing 33)
- TRIM37 (tripartite motif containing 37)
- TRPS1 (transcriptional repressor GATA binding 1)
- TTN (titin)
- VEGFC (vascular endothelial growth factor C)
- ZNF384 (zinc finger protein 384)
